Organism: Mus musculus
Source: Mouse Genome Informatics, Mammalian Phenotype annotations of single-gene genotypes

Genes whose perturbation gives this phenotype (1):
- Eef2k (eukaryotic elongation factor-2 kinase): Eef2k<tm1Agry>/Eef2k<tm1Agry> PMID:24582807

Phenotype: delayed reproductive senescence
loss of reproductive capacity occurring at a later than expected age; often accompanied by inability to carry offspring to term
Identifier: MP:0013475
Parent terms: is a abnormal fertility/fecundity
